Phenotype: decreased cell population growth during glucose starvation (part 1 of 2)
Species: Schizosaccharomyces pombe
Database: PomBase single-locus phenotype annotations
Description: A cell growth phenotype in which cell population growth is decreased relative to normal under conditions of glucose starvation.
Identifier: FYPO:0003743
Synonyms: decreased cell population growth during glucose depletion; decreased cell population growth during glucose deprivation; decreased cell population growth in response to glucose starvation
Parent terms: is a decreased vegetative cell population growth

Genes whose perturbation gives this phenotype (581):
- abc2: abc2delta (deletion, cell growth assay) PMID:37787768
- abo1: abo1delta (deletion, cell growth assay) PMID:37787768
- acb1 (acyl-coenzyme A binding protein): acb1delta (deletion, cell growth assay) PMID:37787768
- ach1: ach1delta (deletion, cell growth assay) PMID:37787768
- ada2 (SAGA complex subunit Ada2): ada2delta (deletion, cell growth assay) PMID:37787768
- ade10: ade10delta (deletion, cell growth assay) PMID:37787768
- ade2 (adenylosuccinate synthetase Ade2): ade2delta (deletion, cell growth assay) PMID:37787768
- ade7: ade7delta (deletion, cell growth assay) PMID:37787768
- ade9: ade9delta (deletion, cell growth assay) PMID:37787768
- adh4 (alcohol dehydrogenase Adh4): adh4delta (deletion, cell growth assay) PMID:37787768
- agl1: agl1delta (deletion, cell growth assay) PMID:37787768
- aif1: aif1delta (deletion, cell growth assay) PMID:37787768
- aim21: aim21delta (deletion, cell growth assay) PMID:37787768
- air1 (TRAMP complex zinc knuckle subunit Air1): air1delta (deletion, cell growth assay) PMID:37787768
- alg6: alg6delta (deletion, cell growth assay) PMID:37787768
- alm1: alm1delta (deletion, cell growth assay) PMID:37787768
- alp7: alp7delta (deletion, cell growth assay) PMID:37787768
- amk2: amk2delta (deletion, cell growth assay) PMID:37787768
- ams1: ams1delta (deletion, cell growth assay) PMID:37787768
- apc15: apc15delta (deletion, cell growth assay) PMID:37787768
- apl4: apl4delta (deletion, cell growth assay) PMID:37787768
- aps3 (AP-3 adaptor complex subunit Aps3): aps3delta (deletion, cell growth assay) PMID:37787768
- arg5 (arginine specific carbamoyl-phosphate synthase subunit Arg5): arg5delta (deletion, cell growth assay) PMID:37787768
- arp5: arp5delta (deletion, cell growth assay) PMID:37787768
- asc1: asc1delta (deletion, cell growth assay) PMID:37787768
- ase1: ase1delta (deletion, cell growth assay) PMID:37787768
- atd3: atd3delta (deletion, cell growth assay) PMID:37787768
- atg2: atg2delta (deletion, cell growth assay) PMID:37787768
- atg3: atg3delta (deletion, cell growth assay) PMID:37787768
- atg43: atg43delta (deletion, cell growth assay) PMID:37787768
- atg44: atg44delta (deletion, cell growth assay) PMID:37787768
- ath1: ath1delta (deletion, cell growth assay) PMID:37787768
- atp10: atp10delta (deletion, cell growth assay) PMID:37787768
- atp11: atp11delta (deletion, cell growth assay) PMID:37787768
- atp12: atp12delta (deletion, cell growth assay) PMID:37787768
- atp2: atp2delta (deletion, cell growth assay) PMID:37787768
- atp20: atp20delta (deletion, cell growth assay) PMID:37787768
- atp4: atp4delta (deletion, cell growth assay) PMID:37787768
- atp7: atp7delta (deletion, cell growth assay) PMID:37787768
- atx1: atx1delta (deletion, cell growth assay) PMID:37787768
- bag101: bag101delta (deletion, cell growth assay) PMID:37787768
- bbc1: bbc1delta (deletion, cell growth assay) PMID:37787768
- bcs1 (iron-sulfur protein assembly ATPase): bcs1delta (deletion, cell growth assay) PMID:37787768
- bdc1: bdc1delta (deletion, cell growth assay) PMID:37787768
- blt1: blt1delta (deletion, cell growth assay) PMID:37787768
- bor1: bor1delta (deletion, cell growth assay) PMID:37787768
- bot1: bot1delta (deletion, cell growth assay) PMID:37787768
- bqt1: bqt1delta (deletion, cell growth assay) PMID:37787768
- brl2: brl2delta (deletion, cell growth assay) PMID:37787768
- caa1: caa1delta (deletion, cell growth assay) PMID:37787768
- caf1: caf1delta (deletion, cell growth assay) PMID:37787768
- cao2: cao2delta (deletion, cell growth assay) PMID:37787768
- cay1: cay1delta (deletion, cell growth assay) PMID:37787768
- cbh1: cbh1delta (deletion, cell growth assay) PMID:37787768
- cbm1: cbm1delta (deletion, cell growth assay) PMID:37787768
- cbp3 (ubiquinol cytochrome-c reductase assembly protein Cbp3): cbp3delta (deletion, cell growth assay) PMID:37787768
- cbp7: cbp7delta (deletion, cell growth assay) PMID:37787768
- cbp8: cbp8delta (deletion, cell growth assay) PMID:37787768
- cbs2: cbs2delta (deletion, cell growth assay) PMID:37787768; cbs2delta (deletion, cell growth assay) PMID:25411338
- ccc2: ccc2delta (deletion, cell growth assay) PMID:37787768
- cch1: cch1delta (deletion, cell growth assay) PMID:37787768
- cdc73: cdc73delta (deletion, cell growth assay) PMID:37787768
- cdt2: cdt2delta (deletion, cell growth assay) PMID:37787768
- chz1 (histone chaperone Chz1): chz1delta (deletion, cell growth assay) PMID:37787768
- cid14: cid14delta (deletion, cell growth assay) PMID:37787768
- cit1: cit1delta (deletion, cell growth assay) PMID:37787768
- ckk2: ckk2delta (deletion, cell growth assay) PMID:37787768
- clr3: clr3delta (deletion, cell growth assay) PMID:37787768
- cmc2: cmc1delta (deletion, cell growth assay) PMID:37787768
- cmr2: cmr2delta (deletion, cell growth assay) PMID:37787768
- cms1: cms1delta (deletion, cell growth assay) PMID:37787768
- cmt2: cmt2delta (deletion, cell growth assay) PMID:37787768
- coa1: coa1delta (deletion, cell growth assay) PMID:37787768
- coa3: coa3delta (deletion, cell growth assay) PMID:37787768
- coa5: coa5delta (deletion, cell growth assay) PMID:37787768
- coa6 (cytochrome c oxidase subunit VIb related protein): coa6delta (deletion, cell growth assay) PMID:37787768
- coq10: coq10delta (deletion, cell growth assay) PMID:37787768
- coq11: coq11delta (deletion, cell growth assay) PMID:37787768
- coq4: coq4delta (deletion, cell growth assay) PMID:37787768
- coq6: coq6delta (deletion, cell growth assay) PMID:37787768
- coq9: coq9delta (deletion, cell growth assay) PMID:37787768
- cox12: cox12delta (deletion, cell growth assay) PMID:37787768
- cox13: cox13delta (deletion, cell growth assay) PMID:37787768
- cox18: cox18delta (deletion, cell growth assay) PMID:37787768
- cox20: cox20delta (deletion, cell growth assay) PMID:37787768
- cox4: cox4delta (deletion, cell growth assay) PMID:37787768
- cqd1: cqd1delta (deletion, cell growth assay) PMID:37787768
- crp79 (poly(A)-binding protein Crp79): crp79delta (deletion, cell growth assay) PMID:37787768
- csk1: csk1delta (deletion, cell growth assay) PMID:37787768
- css1: css1delta (deletion, cell growth assay) PMID:37787768
- csx1: csx1delta (deletion, cell growth assay) PMID:37787768
- cti1: cti1delta (deletion, cell growth assay) PMID:37787768
- cti6: cti6delta (deletion, cell growth assay) PMID:37787768
- ctp1: ctp1delta (deletion, cell growth assay) PMID:37787768
- ctr4 (Cu(2+) transporter complex subunit Ctr4): ctr4delta (deletion, cell growth assay) PMID:37787768
- ctr6: ctr6delta (deletion, cell growth assay) PMID:37787768
- cuf1 (Cu-sensing transcription factor Cuf1): cuf1delta (deletion, cell growth assay) PMID:37787768
- cwf16: cwf16delta (deletion, cell growth assay) PMID:37787768
- cwf20 (protein Cwf20): cwf20delta (deletion, cell growth assay) PMID:37787768
- cwf29: cwf29delta (deletion, cell growth assay) PMID:37787768
- cwh43: cwh43-G300E (amino_acid_mutation, Not assayed or wild type, cell growth assay) PMID:30072439; cwh43-G753R (amino_acid_mutation, Not assayed or wild type, cell growth assay) PMID:30072439; cwh43-W605->stop (partial_amino_acid_deletion, Not assayed or wild type, cell growth assay) PMID:30072439; 5 more
- cyc1 (cytochrome c): cyc1delta (deletion, cell growth assay) PMID:37787768
- cyc2 (cytochrome c-heme-linkage protein Cyc2): cyc2delta (deletion, cell growth assay) PMID:37787768
- cyc3 (cytochrome c heme lyase): cyc3delta (deletion, cell growth assay) PMID:37787768
- cyp4: cyp4delta (deletion, cell growth assay) PMID:37787768
- cyp9: cyp9delta (deletion, cell growth assay) PMID:37787768
- cys11: cys11delta (deletion, cell growth assay) PMID:37787768
- dam1: dam1delta (deletion, cell growth assay) PMID:37787768
- dbl2: dbl2delta (deletion, cell growth assay) PMID:37787768
- dbp7: dbp7delta (deletion, cell growth assay) PMID:37787768
- dbr1: dbr1delta (deletion, cell growth assay) PMID:37787768
- dca7: dca7delta (deletion, cell growth assay) PMID:37787768
- dcd1 (deoxycytidylate deaminase): dcd1delta (deletion, cell growth assay) PMID:37787768
- ddb1: ddb1delta (deletion, cell growth assay) PMID:37787768
- deg1: deg1delta (deletion, cell growth assay) PMID:37787768
- dep1: dep1delta (deletion, cell growth assay) PMID:37787768
- did2: did2delta (deletion, cell growth assay) PMID:37787768
- did4 (ESCRT-III subunit protein DID4): did4delta (deletion, cell growth assay) PMID:37787768
- dip1: dip1delta (deletion, cell growth assay) PMID:37787768
- dnt1: dnt1delta (deletion, cell growth assay) PMID:37787768
- dph2: dph2delta (deletion, cell growth assay) PMID:37787768
- dss1: dss1delta (deletion, cell growth assay) PMID:37787768
- eap1: eap1delta (deletion, cell growth assay) PMID:37787768
- ebp1: ebp1delta (deletion, cell growth assay) PMID:37787768
- eca39: eca39delta (deletion, cell growth assay) PMID:37787768
- elf1: elf1delta (deletion, cell growth assay) PMID:37787768
- elp2 (elongator complex subunit Elp2): elp2delta (deletion, cell growth assay) PMID:37787768
- elp5: elp5delta (deletion, cell growth assay) PMID:37787768
- emc6: emc6delta (deletion, cell growth assay) PMID:37787768
- emc7 (protein Emc7): emc7delta (deletion, cell growth assay) PMID:37787768
- emi5: sdh5delta (deletion, cell growth assay) PMID:37787768
- epe1: epe1delta (deletion, cell growth assay) PMID:28600551; epe1-H297A (amino_acid_mutation, Not assayed or wild type, cell growth assay) PMID:28600551; epe1-K314A (amino_acid_mutation, Not assayed or wild type, cell growth assay) PMID:28600551
- erd2: erd2delta (deletion, cell growth assay) PMID:37787768
- erg5: erg5delta (deletion, cell growth assay) PMID:37787768
- erp2: erp2delta (deletion, cell growth assay) PMID:37787768
- erp5: erp5delta (deletion, cell growth assay) PMID:37787768
- erv14 (cornichon family protein Erv14): erv14delta (deletion, cell growth assay) PMID:37787768
- etf1 (electron transfer flavoprotein alpha subunit): etf1delta (deletion, cell growth assay) PMID:37787768
- exg1: exg1delta (deletion, cell growth assay) PMID:37787768
- exo5 (mitochondrial single stranded DNA specific 5'-3' exodeoxyribonuclease Exo5.2;single-strand DNA-specific 5'-3' exodeoxyribonuclease Exo5): exo5delta (deletion, cell growth assay) PMID:37787768
- fab1: fab1delta (deletion, cell growth assay) PMID:37787768
- fex1: fex1delta (deletion, cell growth assay) PMID:37787768
- fil1 (zf-GATA type transcription factor): fil1delta (deletion, cell growth assay) PMID:37787768
- fis1: fis1delta (deletion, cell growth assay) PMID:37787768
- fkh1: fkh1delta (deletion, cell growth assay) PMID:37787768
- fkh2: fkh2delta (deletion, cell growth assay) PMID:37787768
- fma1: fma1delta (deletion, cell growth assay) PMID:37787768
- fma2: fma2delta (deletion, cell growth assay) PMID:37787768
- fmc1: fmc1delta (deletion, cell growth assay) PMID:37787768
- fmp40: sel0delta (deletion, cell growth assay) PMID:37787768
- fmt1: fmt1delta (deletion, cell growth assay) PMID:37787768
- fra1: fra1delta (deletion, cell growth assay) PMID:37787768
- fra3: fra3delta (deletion, cell growth assay) PMID:37787768
- frp1: frp1delta (deletion, cell growth assay) PMID:37787768
- fsf1: fsf1delta (deletion, cell growth assay) PMID:37787768
- gad8: gad8-S240P (amino_acid_mutation, Not assayed or wild type, cell growth assay) PMID:34028542; gad8-ts (unknown, Not assayed or wild type, cell growth assay) PMID:25411338; gad8delta (deletion, cell growth assay) PMID:25590601
- gaf1: gaf1delta (deletion, cell growth assay) PMID:37787768
- gap1: gap1delta (deletion, cell growth assay) PMID:37787768
- gar2: gar2delta (deletion, cell growth assay) PMID:37787768
- gcn3: gcn3delta (deletion, cell growth assay) PMID:37787768
- gcv1: gcv1delta (deletion, cell growth assay) PMID:37787768
- gem1: gem1delta (deletion, cell growth assay) PMID:37787768
- gep3: gep3delta (deletion, cell growth assay) PMID:37787768
- get1: get1delta (deletion, cell growth assay) PMID:37787768
- ght8: ght8delta (deletion, cell growth assay) PMID:37787768
- gid2: gid2delta (deletion, cell growth assay) PMID:37787768
- glm2: glm2delta (deletion, cell growth assay) PMID:37787768
- gmh4: gmh4delta (deletion, cell growth assay) PMID:37787768
- gpa2: gpa2-R176H (amino_acid_mutation, Not assayed or wild type, cell growth assay) PMID:19266076
- gpd1: gpd1delta (deletion, cell growth assay) PMID:37787768
- gpd2: gpd2delta (deletion, cell growth assay) PMID:37787768
- gpx1: gpx1delta (deletion, cell growth assay) PMID:37787768
- grn1: grn1delta (deletion, cell growth assay) PMID:37787768
- gsf1: gsf1delta (deletion, cell growth assay) PMID:37787768
- gti1: gti1delta (deletion, cell growth assay) PMID:37787768
- gtr1: gtr1delta (deletion, cell growth assay) PMID:37787768
- guf1 (GTPase GUF1): guf1delta (deletion, cell growth assay) PMID:37787768
- hba1: hba1delta (deletion, cell growth assay) PMID:37787768
- hem3 (hydroxymethylbilane synthase): hem3delta (deletion, cell growth assay) PMID:37787768
- hhy1: hhy1delta (deletion, cell growth assay) PMID:37787768
- hip1: hip1delta (deletion, cell growth assay) PMID:37787768
- hip4 (histone H3.3-H4 chaperone, HIR complex subunit Hip4): hip4delta (deletion, cell growth assay) PMID:37787768
- his1: his1delta (deletion, cell growth assay) PMID:37787768
- his2: his2delta (deletion, cell growth assay) PMID:37787768
- his5: his5delta (deletion, cell growth assay) PMID:37787768
- hmt2 (sulfide-quinone oxidoreductase): hmt2delta (deletion, cell growth assay) PMID:37787768
- hom6: hom6delta (deletion, cell growth assay) PMID:37787768
- hos2: hos2delta (deletion, cell growth assay) PMID:37787768
- hri1: hri1delta (deletion, cell growth assay) PMID:37787768
- hrp1: hrp1delta (deletion, cell growth assay) PMID:37787768
- hsp3101: hsp3101delta (deletion, cell growth assay) PMID:37787768
- hul5: hul5delta (deletion, cell growth assay) PMID:37787768
- hus5: hus5delta (deletion, cell growth assay) PMID:37787768
- idh1: idh1delta (deletion, cell growth assay) PMID:37787768
- ilv1: ilv1delta (deletion, cell growth assay) PMID:37787768
- ilv5 (acetohydroxyacid reductoisomerase): ilv5delta (deletion, cell growth assay) PMID:37787768
- img2: img2delta (deletion, cell growth assay) PMID:37787768
- imt1: imt1delta (deletion, cell growth assay) PMID:37787768
- int6: int6delta (deletion, cell growth assay) PMID:37787768
- ipk1: ipk1delta (deletion, cell growth assay) PMID:37787768
- ips1: ips1delta (deletion, cell growth assay) PMID:37787768
- irc3: irc3delta (deletion, cell growth assay) PMID:37787768
- isp6: isp6delta (deletion, cell growth assay) PMID:37787768
- iss10: iss10delta (deletion, cell growth assay) PMID:37787768
- isu1: isu1delta (deletion, cell growth assay) PMID:37787768
- izh3: izh3delta (deletion, cell growth assay) PMID:37787768
- jmj1: jmj1delta (deletion, cell growth assay) PMID:28600551
- kap113: kap113delta (deletion, cell growth assay) PMID:37787768
- kgd1: kgd1delta (deletion, cell growth assay) PMID:37787768
- kgd2: kgd2delta (deletion, cell growth assay) PMID:37787768
- kgd4: kgd4delta (deletion, cell growth assay) PMID:37787768
- kms1: kms1delta (deletion, cell growth assay) PMID:37787768
- knh2: knh2delta (deletion, cell growth assay) PMID:37787768
- kpa1: kpa1delta (deletion, cell growth assay) PMID:37787768
- kri1: kri1delta (deletion, cell growth assay) PMID:37787768
- ksg1: ksg1-ts (unknown, Not assayed or wild type, cell growth assay) PMID:25411338
- ksp1 (serine/threonine protein kinase Ksp1): ksp1delta (deletion, cell growth assay) PMID:37787768
- kti12: kti12delta (deletion, cell growth assay) PMID:37787768
- lag1: lag1delta (deletion, cell growth assay) PMID:37787768
- lat1: lat1delta (deletion, cell growth assay) PMID:37787768
- leu1: leu1delta (deletion, cell growth assay) PMID:37787768
- leu5: leu5delta (deletion, cell growth assay) PMID:37787768
- lip2: lip2delta (deletion, cell growth assay) PMID:37787768
- liz1: liz1delta (deletion, cell growth assay) PMID:37787768
- lon1: lon1delta (deletion, cell growth assay) PMID:37787768
- lsc1: lsc1delta (deletion, cell growth assay) PMID:37787768
- lsc2: lsc2delta (deletion, cell growth assay) PMID:37787768
- lsk1: lsk1delta (deletion, cell growth assay) PMID:37787768
- lsm1: lsm1delta (deletion, cell growth assay) PMID:37787768
- lvs1: lvs1delta (deletion, cell growth assay) PMID:37787768
- lys2: lys2delta (deletion, cell growth assay) PMID:37787768
- lys3: lys3delta (deletion, cell growth assay) PMID:37787768
- mag2: mag2delta (deletion, cell growth assay) PMID:37787768
- mak1: mak1delta (deletion, cell growth assay) PMID:37787768
- map3: map3delta (deletion, cell growth assay) PMID:37787768
- mas5: mas5delta (deletion, cell growth assay) PMID:37787768
- mcl1: mcl1delta (deletion, cell growth assay) PMID:24815688
- mde10: mde10delta (deletion, cell growth assay) PMID:37787768
- mde4: mde4delta (deletion, cell growth assay) PMID:37787768
- mde7: mde7delta (deletion, cell growth assay) PMID:37787768
- mdh1: mdh1delta (deletion, cell growth assay) PMID:37787768
- mdv1: mdv1delta (deletion, cell growth assay) PMID:37787768
- med20: med20delta (deletion, cell growth assay) PMID:37787768
- mef2: gfm2delta (deletion, cell growth assay) PMID:37787768
- mei2: mei2delta (deletion, cell growth assay) PMID:37787768
- met10: met10delta (deletion, cell growth assay) PMID:37787768
- met6: met6delta (deletion, cell growth assay) PMID:37787768
- meu10: meu10delta (deletion, cell growth assay) PMID:37787768
- meu22: meu22delta (deletion, cell growth assay) PMID:37787768
- mfc1: mfc1delta (deletion, cell growth assay) PMID:37787768
- mfs3: mfs3delta (deletion, cell growth assay) PMID:37787768
- mhf2: mhf2delta (deletion, cell growth assay) PMID:37787768
- mic10: mic10delta (deletion, cell growth assay) PMID:37787768
- mic26: mic26delta (deletion, cell growth assay) PMID:37787768
- mic60: mic60delta (deletion, cell growth assay) PMID:37787768
- mid1: mid1delta (deletion, cell growth assay) PMID:37787768
- mik1: mik1delta (deletion, cell growth assay) PMID:37787768
- mim1: mim1delta (deletion, cell growth assay) PMID:37787768
- mix17: mix17delta (deletion, cell growth assay) PMID:37787768
- mkh1: mkh1delta (deletion, cell growth assay) PMID:37787768
- mmp1: mmp1delta (deletion, cell growth assay) PMID:37787768
- mmp2: mmp2delta (deletion, cell growth assay) PMID:37787768
- mms1: mms1delta (deletion, cell growth assay) PMID:37787768
- mms19 (TFIIH regulator Mms19): mms19delta (deletion, cell growth assay) PMID:37787768
- mpd2: mpd2delta (deletion, cell growth assay) PMID:37787768
- mpr1: mpr1delta (deletion, cell growth assay) PMID:24815688
- mrh5: mrh5delta (deletion, cell growth assay) PMID:37787768
- mrp17: mrp17-810 (amino_acid_mutation, Not assayed or wild type, cell growth assay) PMID:33823662
- mrpl1: mrpl1delta (deletion, cell growth assay) PMID:37787768
- mrpl39: mrpl39delta (deletion, cell growth assay) PMID:37787768
- mrpl50: mrpl50delta (deletion, cell growth assay) PMID:37787768
- mrs2: mrs2delta (deletion, cell growth assay) PMID:37787768
- mrx21: mrx21delta (deletion, cell growth assay) PMID:37787768
- mrz1: mrz1delta (deletion, cell growth assay) PMID:37787768
- msc1 (Swr1 complex histone demethylase subunit Msc1): msc1delta (deletion, cell growth assay) PMID:28600551
- msh1: msh1delta (deletion, cell growth assay) PMID:37787768
- mss1: mss1delta (deletion, cell growth assay) PMID:37787768
- mtd1: mtd1delta (deletion, cell growth assay) PMID:37787768
- mtf2 (translation protein): mtf2delta (deletion, cell growth assay) PMID:37787768
- mtg1: mtg1delta (deletion, cell growth assay) PMID:37787768
- mto1: mto1delta (deletion, cell growth assay) PMID:37787768
- mtq2: mtq2delta (deletion, cell growth assay) PMID:37787768
- mtx1: mtx1delta (deletion, cell growth assay) PMID:37787768
- mub1: mub1delta (deletion, cell growth assay) PMID:37787768
- mug165: mug165delta (deletion, cell growth assay) PMID:37787768
- mug178: mug178delta (deletion, cell growth assay) PMID:37787768
- mug37: mug37delta (deletion, cell growth assay) PMID:37787768
- mug4: mug4delta (deletion, cell growth assay) PMID:37787768
- mug72 (oxidoreductase): mug72delta (deletion, cell growth assay) PMID:37787768
- mug8: mug8delta (deletion, cell growth assay) PMID:37787768
- mug98 (protein mug98): mug98delta (deletion, cell growth assay) PMID:37787768
- mus7: mus7delta (deletion, cell growth assay) PMID:37787768
- naa20: naa20delta (deletion, cell growth assay) PMID:37787768
- naa30 (NatC N-acetyltransferase complex catalytic subunit Naa30): naa30delta (deletion, cell growth assay) PMID:37787768
- nbl1 (borealin N terminal domain-containing protein): nbl1delta (deletion, cell growth assay) PMID:37787768
